# aphthous stomatitis

Organism: Rattus norvegicus
Source: Alliance of Genome Resources disease annotations
Evidence codes: IEA electronic annotation

A stomatitis characterized by the repeated formation of benign and non-contagious mouth ulcers.

Associated genes (6):
- Hfe (homeostatic iron regulator): implicated via orthology, IEA based on HFE (Hsa)
- Hspd1 (heat shock protein family D (Hsp60) member 1): marker via orthology, IEA based on HSPD1 (Hsa)
- Hspd1l1 (heat shock protein family D (Hsp60) member 1 like 1): marker via orthology, IEA based on HSPD1 (Hsa)
- Il10 (interleukin 10): implicated via orthology, IEA based on IL10 (Hsa)
- Mthfr (methylenetetrahydrofolate reductase): implicated via orthology, IEA based on MTHFR (Hsa)
- Tgfb1 (transforming growth factor, beta 1): implicated via orthology, IEA based on TGFB1 (Hsa)

Identifier: DOID:9663
Synonyms: aphtha; Aphthae; Aphthous Ulcer; aphthous ulceration; Aphthous Ulcers; Canker Sore
Parent terms: is a stomatitis
